ZGLP1 (zinc finger GATA like protein 1)
Homo sapiens, ChEA3 tissue library, retina

Content: genes co-expressed with the factor in samples of this tissue

Co-expressed genes (300):
STARD3, TEPSIN, SMPD4, OSBPL7, BANF1, TOP3B, RP13-104F24.3, TAFAZZIN, CENPT, CTA-963H5.5, CLASRP, QTRT1, SNRNP70, SH2B1, SF3B4, LZTR1, TRMT1, ZSWIM9, GPAT4, BRME1, ARMCX6, NUP62, KMT2B, LL0XNC01-240C2.1, TAF1C,
U2AF2, HDAC10, STRN4, YKT6, PSME3, CSNK1D, COMMD7, FBXL12, NUTF2, DLST, UBE2I, ADCY6, PHF23, CDK10, EDC4, DYNLL1, UBE2A, ATF6B, MEN1, KPTN, CCDC116, MTHFSD, ZMIZ2, TRIM28, CATSPERQ,
GANAB, EME2, ARHGEF1, CARM1, PLXNA3, SRRT, ZDHHC8, PRPF19, PRSS53, IZUMO4, SLC6A10P, FAM156B, SETD1A, RING1, TMEM86B, CHTF8, SAMD10, FAM110A, EDC3, XPO6, WIZ, NLGN2, DMPK, SIRT7, THOC6,
BAHD1, LSS, ARPC3, SIN3B, CCDC78, FGD1, ANKRD52, UBFD1, DCAF15, SCRN2, SRSF9, SENP3, PCBP1, GAPDHS, ERAL1, RXRB, MAMSTR, MAN2C1, MLX, TCF3, ZSWIM8, PNKP, DPAGT1, ERCC3, ANP32B,
FAM171A1, INO80E, TAF15, PTPN1, AUP1, HYI, ITPA, ANO8, TATDN2, WDR5, COASY, PPP4C, LLGL1, POLDIP2, MBD1, ADAMTS10, CSNK1E, POLG, PTBP1, CCDC61, EXOC7, GRB2, MLF2, KAT2A, TUBGCP6,
VPS9D1, ACTG1, MAPK12, NR2C2AP, ACADVL, VSIG10L, CFL1, RFNG, FAM32A, UBE2Z, CDK4, TRPC4AP, MUS81, HIRA, COG4, UBTF, SAE1, PPIL2, AAAS, RAC1, FBXL19, CCDC137, KHSRP, AP000347.4, DLGAP4,
NAT9, CDK11B, SLC75A1, PTTG1IP, PCED1A, E2F4, RWDD2B, ARHGAP17, NETO2, UBAP2L, SNRPA, ADPRS, MAPRE1, LLNLF-176F2.1, POFUT2, YJU2B, AARSD1, MED31, ITGA7, PLPPR2, GGA3, SYMPK, HDHD5, SLC39A7, CHKB,
FLOT1, SULT1A3, APMAP, SNX11, PRR22, PPM1F, CSK, CDK3, ATOSB, LCAT, CTDNEP1, UBQLN4, ZDHHC7, LIME1, TBC1D3L, TRAF4, CDK9, RAB35, SYCE2, ERCC2, LASP1, SLC35A2, TRIM46, ZDHHC6, CHD3,
TMEM185A, PPP1R18, ILK, TAF6, PPRC1, ELAVL1, PSMD13, CANT1, MAZ, BCL2L12, SUGP1, MCM3AP, CTTN, JPT2, EMD, GTF2H4, CDH24, GMEB2, MORF4L2, RHBDF1, CHST14, DOK4, LMF2, RANBP10, ITGB1BP1,
DBN1, MEF2B, SRC, ARHGDIA, MCIDAS, SIRT6, CDRT15P1, ZNF497, GDPD3, TYK2, DCTD, SGSM2, ANKRD11, RP11-5A19.5, PDCD2L, MTG1, RP4-669L17.8, RAVER1, PABPN1, AC112497.1, SLC38A12, SHKBP1, BCAT2, TMUB2, ATXN7L3,
NEURL4, LZTS2, LPCAT4, ARTN, SPIN2B, MIDN, CDK11A, NDOR1, CYP2D7, BABAM1, MLEC, MBD3, NSDHL, SYDE1, AKAP17A, PDCD5, ARPC2, CDC16, BAX, MAFG, INPPL1, STK38, C11orf68, MORC2, FBXL6,
APEX1, LOC102724594, SGSM3, ARPC4, HAUS5, APEX2, NRM, NOP10, CDRT15, CEMP1, SPATC1L, PRRC2A, AL513523.1, AL513523.2, STX4, ZNF512B, COPG1, ELOVL1, MAPK7, PIK3CD, CTB-50L17.10, PSMA4, SF1, SLC16A13, UNC45A
